# mRNA export from nucleus in response to heat stress

Organism: Candida albicans SC5314
Source: Gene Ontology annotations
Aspect: biological process
Evidence codes: IBA biological aspect of ancestor

The directed movement of mRNA from the nucleus to the cytoplasm during a heat stimulus, a temperature stimulus above the optimal temperature for the organism; in particular, a process that enables an organism withstand exposure to temperatures that would otherwise lethally impair poly(A)+ mRNA-nucleus export.

Genes annotated directly (1):
- NUP60 (FG-nucleoporin): involved in, IBA

Identifier: GO:0031990
Synonyms: mRNA export from cell nucleus during heat stress
Parent terms: is a mRNA export from nucleus; is a cellular response to heat; is a response to nitrogen compound
